Organism: Macaca mulatta
Source: Gene Ontology annotations
Aspect: biological process
Evidence codes: IEA electronic annotation

Genes annotated directly (2):
- XKR8 (XK related 8): involved in, IEA
- ANXA1 (annexin A1): involved in, IEA

GO term: neutrophil clearance
The selective elimination of senescent neutrophils from the body by autoregulatory mechanisms.
Identifier: GO:0097350
Parent terms: is a apoptotic cell clearance; part of neutrophil homeostasis
